Organism: Homo sapiens
Source: Harmonizome dataset Pathway Commons Protein-Protein Interactions
Set type: interacting protein
Association: protein-protein associations from low-throughput or high-throughput protein-protein interaction data
Measurement: association by data aggregation

Genes (1000):
A1CF AAK1 AAMP ABCF1 ABT1 ACAT1 ACLY ACOT9 ACTA2 ACTB ACTBL2 ADD1 ADD3 AFF4 AGL AGO1 AGO2 AGO3 AHCYL1 AHCYL2 AHSA1 AIMP1 AIMP2 AKAP8 ALB
ALDH3A2 ALKBH5 ALPP ALYREF ANK2 ANKFY1 ANKRD30B ANP32A ANP32B AP2A1 AP2B1 AP2M1 APEX1 API5 ARG1 ARHGEF2 ARID1B ARNT ARRB1 ASCC2 ASCC3 ASF1A ASF1B ASPH ATG16L1
ATG3 ATG4B ATG7 ATIC ATP5F1A ATP5F1B ATP6V1G2 ATXN2 ATXN2L AUH AZGP1 BANF1 BCL2L2-PABPN1 BCLAF1 BEND3 BPIFC BUD23 BUD31 BYSL C18orf32 C19orf53 C1QBP CAD CALD1 CALR
CAMK2G CAMSAP3 CAND1 CANX CAPRIN1 CAPZA1 CAPZB CARM1 CCAR1 CCDC124 CCDC59 CCNT1 CCT2 CCT3 CCT4 CCT5 CCT6A CCT7 CDC5L CDK9 CDSN CELF1 CELF2 CENPV CFAP410
CGGBP1 CHCHD1 CHCHD2 CHD8 CHTOP CIRBP CKAP4 CKAP5 CKB CLK3 CLPB CLTC CLTCL1 CMAS CMYA5 CNBP CNP COBLL1 COPS5 CPSF1 CPSF2 CPSF3 CPSF6 CPSF7 CRYZ
CSDE1 CSNK1A1 CSNK2A1 CSNK2A2 CSNK2B CSTA CSTF2 CTNND1 CTPS1 CTSA CUL1 CUL2 CUL3 CUL5 CWF19L1 DAP3 DARS1 DAZAP1 DBR1 DCAF1 DCAF16 DCXR DDA1 DDB1 DDB2
DDX1 DDX17 DDX18 DDX21 DDX24 DDX39B DDX3X DDX3Y DDX42 DDX46 DDX47 DDX5 DDX54 DDX55 DDX6 DECR1 DECR2 DGAT2L7P DHRS2 DHX15 DHX16 DHX30 DHX36 DHX37 DHX38
DHX57 DHX8 DHX9 DIS3 DKC1 DLST DNAH1 DNAJA1 DNAJC10 DNAJC9 DOK1 DOK7 DPF2 DPY30 DRG1 DSG1 DSG4 DSP DTYMK DUS3L DUT DYNC1LI1 DYNLL1 EBNA1BP2 EEF1A1
EEF1A2 EEF1B2 EEF1E1 EEF1G EEF2 EFTUD2 EHHADH EIF2AK2 EIF2S1 EIF2S2 EIF2S3 EIF3A EIF3B EIF3C EIF3CL EIF3D EIF3E EIF3F EIF3G EIF3H EIF3I EIF3K EIF3L EIF3M EIF4A1
EIF4B EIF4E EIF4EBP3 EIF4G1 EIF4H EIF5B ELAVL1 EMG1 EML4 ENO1 ENO2 EPB41 EPB41L2 EPB41L5 EPRS1 ERH ERI1 ESF1 ESRP2 EWSR1 EXOSC3 EXOSC4 EXOSC5 EXOSC6 FAF1
FAM151B FARP1 FASTKD2 FAU FBL FBN2 FBXO3 FEN1 FHOD1 FIP1L1 FLG2 FMR1 FN1 FNTA FTO FTSJ3 FUBP1 FUBP3 FUS FXR1 G3BP1 G3BP2 GABARAP GABARAPL2 GAPDH
GAR1 GARS1 GEMIN2 GEMIN5 GFAP GM2A GPC4 GPC6 GPI GPKOW GRB7 GRSF1 GRWD1 GSTP1 GTF2B GTF2E1 GTF2E2 GTF2I GTF3C3 GTPBP1 GTPBP10 GTPBP4 GUCY2F GUF1 H1-0
H1-10 H1-2 H1-3 H1-4 H1-5 H2AC4 H2AJ H2BC13 H2BC15 H2BC21 H3-3A H4C6 HACD3 HADHA HADHB HARS1 HARS2 HBA2 HDLBP HELZ HEXIM1 HEXIM2 HKDC1 HMGB1 HMGB2
HMGB3 HNF4A HNRNPA0 HNRNPA1 HNRNPA2B1 HNRNPA3 HNRNPAB HNRNPC HNRNPD HNRNPDL HNRNPF HNRNPH1 HNRNPH2 HNRNPH3 HNRNPK HNRNPL HNRNPLL HNRNPM HNRNPR HNRNPU HNRNPUL1 HNRNPUL2 HS2ST1 HSCB HSD17B10
HSD17B4 HSD17B8 HSDL2 HSP90AA1 HSP90AA2P HSP90AB1 HSP90B1 HSPA1B HSPA1L HSPA4 HSPA4L HSPA5 HSPA6 HSPA7 HSPA8 HSPA9 HSPB1 HSPD1 HSPE1 HSPH1 HYOU1 IARS1 IGF2BP1 IGF2BP2 IGF2BP3
IK ILF2 ILF3 IMP3 IMPDH2 IPO5 IRGQ ISY1 ITCH JUP KARS1 KCNAB2 KDM1A KEAP1 KHDRBS1 KHSRP KIF2A KPNA2 KPNB1 KRT1 KRT10 KRT13 KRT14 KRT16 KRT2
KRT24 KRT3 KRT31 KRT33B KRT35 KRT5 KRT6A KRT6B KRT6C KRT71 KRT75 KRT76 KRT77 KRT78 KRT80 KRT82 KRT85 KRT9 KYAT3 LAD1 LANCL1 LARP1 LARP1B LARP4B LARS1
LDHA LDHB LGALS3BP LIG3 LIN28B LIN7A LONP1 LRPAP1 LRPPRC LRRC15 LRRC47 LRRC59 LSM1 LSM14A LSM14B LSM2 LSM3 LSM4 LSM6 LSM7 LUC7L LUC7L2 LUC7L3 LYAR LYZ
MAMDC2 MAP1B MAP1S MAP4 MAP4K4 MARCKS MARCKSL1 MARK2 MARS1 MATR3 MCAT MCCC2 MCM3 MCM5 MDH2 ME2 MEIS1 METTL1 METTL16 MGME1 MICU1 MIF MLLT1 MOGS MORF4L2
MOV10 MPG MPHOSPH10 MPO MPP2 MRM1 MRPL11 MRPL12 MRPL17 MRPL22 MRPS12 MRPS18B MRPS2 MRPS22 MRPS23 MRPS28 MRPS35 MRPS9 MSH2 MSH3 MSH6 MSI2 MTDH MTHFD1 MTHFD1L
MTPN MTREX MYBBP1A MYH10 MYL12A NAA38 NAP1L1 NAP1L4 NARS1 NARS2 NASP NBR1 NCBP1 NCOR2 NEDD4 NEK9 NELFA NELFB NELFCD NELFE NFATC2IP NFKB1 NIPSNAP1 NIPSNAP2 NME1
NME2 NME4 NMT1 NOA1 NOB1 NOC3L NOC4L NOLC1 NOM1 NONO NOP16 NOP2 NOP56 NOP9 NPLOC4 NPM1 NQO2 NRF1 NSRP1 NSUN2 NSUN4 NUCLEOLIN NUDT1 NUDT21 NUFIP2
NUP210 NUP88 NXF1 OBSL1 OGDH P4HB PABPC1 PABPC4 PABPN1 PACS1 PAICS PAIP2 PARP1 PBXIP1 PCBP1 PCBP2 PCBP3 PCMT1 PDCD6 PDF PDIA3 PDIA6 PDXK PEBP1 PECR
PEG10 PEG3 PES1 PFN1 PFN2 PGD PGGT1B PHB1 PHB2 PHGDH PIP4K2A PKM PKP1 PLK1 PLOD1 PLOD3 PLRG1 PML PNN PNO1 POLB POLD1 POLD2 POLD3 POLDIP2
POLDIP3 POLG POLR1C POLR2B POLR2C POLR2E POLR2H POLR3A POLR3B POLR3C POLR3D POLR3E POLR3F POLRMT POP1 POP4 POP5 PPIA PPM1G PPP1CA PPP1CB PPP1CC PPP1R10 PPP2R1A PPP3CB
PRDX1 PRDX2 PRDX3 PRDX4 PRDX6 PRKCI PRKDC PRMT1 PRP4K PRPF19 PRPF31 PRPF38B PRPF6 PRPF8 PRPH PRRC2A PSPC1 PTBP1 PTBP3 PTCD1 PTRH2 PUF60 PURA PUS1 PUS7
PUS7L PWP1 PYGL QARS QKI RAB11FIP5 RACK1 RAE1 RAMAC RANBP2 RANBP6 RANGAP1 RARS1 RASAL3 RBBP4 RBM10 RBM12 RBM14 RBM15 RBM19 RBM22 RBM26 RBM27 RBM28 RBM3
RBM33 RBM34 RBM39 RBM4 RBM42 RBM4B RBMX RBMXL2 RCBTB1 RCC1 RCN2 RECQL RFC1 RFC2 RFC3 RFC4 RFC5 RLF RNASEH1 RNMT RO60 RPA1 RPA2 RPA3 RPL10
RPL10A RPL10L RPL11 RPL12 RPL13 RPL13A RPL14 RPL15 RPL17 RPL18 RPL18A RPL19 RPL21 RPL22 RPL23 RPL23A RPL24 RPL26 RPL26L1 RPL27 RPL27A RPL28 RPL29 RPL3 RPL30
RPL31 RPL32 RPL34 RPL35 RPL35A RPL36 RPL36A RPL37 RPL38 RPL4 RPL5 RPL6 RPL7 RPL7A RPL8 RPLP0 RPLP1 RPLP2 RPN1 RPP30 RPP38 RPS10 RPS11 RPS12 RPS13
RPS14 RPS15 RPS15A RPS16 RPS17 RPS18 RPS19 RPS2 RPS20 RPS21 RPS23 RPS24 RPS25 RPS26 RPS27 RPS27L RPS28 RPS29 RPS3 RPS3A RPS4X RPS4Y1 RPS4Y2 RPS5 RPS6
RPS7 RPS8 RPS9 RPSA RPTN RPUSD2 RRP1 RRP12 RSL1D1 RTCA RTCB RTRAF RUVBL1 RXRB S100A8 S100A9 SART1 SART3 SCAF4 SDAD1 SDHA SEC23A SEC23B SEC24C SEC31B
SERBP1 SERPINB3 SERPINH1 SET SF1 SF3A1 SF3A3 SF3B1 SF3B2 SF3B3 SF3B4 SF3B5 SFPQ SGPL1 SHMT2 SIRT1 SKIC3 SKIC8 SLC25A3 SLC25A4 SLC25A5 SLIRP SMAD6 SMARCA4 SMARCB1
SMARCC1 SMARCC2 SMC1A SMU1 SMURF2 SND1 SNRNP200 SNRNP27 SNRNP70 SNRPA SNRPA1 SNRPB SNRPB2 SNRPC SNRPD1 SNRPD2 SNRPD3 SNRPE SNRPF SNRPG SPATS2L SPTAN1 SPTBN1 SQSTM1 SREK1
SRP14 SRP9 SRPRA SRRM2 SRRT SRSF1 SRSF10 SRSF11 SRSF2 SRSF3 SRSF4 SRSF5 SRSF6 SRSF7 SRSF9 SSB SSBP1 SSR4 STAU1 STBD1 STIP1 STOM STRAP STRBP SUB1
SUMO2 SUMO3 SUPT4H1 SUPT5H SUPV3L1 SYNCRIP SYNE1 TAF15 TARDBP TARS2 TBC1D2B TBL2 TCEAL1 TCP1 TFAM TFB2M TFG TFPI TGM1 TGM3 THOC6 THRAP3 THUMPD1 TIA1 TIAL1
TICAM2 TJP1 TJP2 TMC1 TMED1 TMED10 TMED2 TMED7 TMED9 TMEM160 TMEM214 TNRC6B TOE1 TOP1 TOX4 TRA2A TRA2B TRAP1 TRIM11 TRIM21 TRIM25 TRIM28 TRIM45 TRIM56 TRMT112
TRMT2A TRMT6 TRMT61A TRMT61B TSLIG2 TSLIG3B TSLIG3C TSN TSR1 TSR2 TTBK2 TTN TUBA1A TUBA1C TUBA4A TUBB TUBB1 TUBB4B TUFM TUT4 TXN U2AF1 U2AF2 U2SURP UBA5
UBA52 UBAP2L UBB UBC UBE2O UBR4 UBR5 UHRF1 UNC80 UPF1 USP10 USP11 USP34 USP39 USP7 USP9X VARS2 VIM VSIG8 WBP2 WDR5 WDR6 WDR62 WDR77 WWP1
WWP2 XRCC1 XRCC5 XRCC6 XRN2 YAE1 YBEY YBX1 YBX3 YTHDF1 YTHDF2 YTHDF3 YWHAE YWHAQ YWHAZ ZC3H15 ZC3H4 ZC3HAV1 ZCCHC3 ZFP91 ZNF106 ZNF579 ZNF638 ZNF787 ZRANB2

Gene set: FAM98A
family with sequence similarity 98, member A.  (NCBI Entrez Gene Database, 25940)
Link: http://www.ncbi.nlm.nih.gov/gene/25940
